Somatostatinoma
Homo sapiens, Enrichr library Rare Diseases AutoRIF ARCHS4 Predictions

Set type: genes associated with a disease
Resource: https://amp.pharm.mssm.edu/geneshot/

Genes (200):
ABCC1, ABL1, ACACA, ACLY, ACTN4, AFF4, AGAP3, AKT1, AKT1S1, ANKRD52, AP3D1, APP, ARFGAP1, ARFGEF2, ARHGAP35, ARHGEF11, ATN1, ATP1A1, ATRN, ATXN2L, ATXN7L3, B4GALT2, BAG6, BCAR1, BLTP2,
CAD, CALR, CANX, CARM1, CCAR2, CD276, CDC42BPB, CDK16, CEP170B, CHERP, CHPF, CLPTM1, CLTC, CLUH, CMTM4, CNOT12, CTNNA1, CTNNB1, CTNND1, DAB2IP, DAG1, DAPK3, DDB1, DHX37, DOT1L,
DVL1, DVL3, DYNC1H1, EEF2, EIF3B, EIF3C, EIF4G1, ERF, FAM168B, FBXL19, FLNB, FSCN1, FUBP3, GALNT2, GANAB, GATAD2A, GBF1, GCN1, GNA11, GNA12, GNB1, GPR107, GTF3C1, HCFC1, HDGF,
HDLBP, HIRA, HMGXB3, HNRNPL, HNRNPUL1, HUWE1, HYOU1, ICMT, INCENP, INF2, INPPL1, INTS1, IPO7, IRAK1, ITPR3, KDM5C, KHSRP, KLF16, LAMP1, LARP1, LMNB2, LONP1, LRP5, LRRC59, LSS,
MAFG, MEGF8, MGAT4B, MICALL1, MINK1, MLEC, MOGS, MYBBP1A, MYO1C, NACC1, NCKAP1, NCOR2, NDST1, NECTIN2, NELFB, NFE2L1, NIBAN2, NOMO1, NOP9, NPLOC4, NUMA1, NUP205, P4HB, PCNX3, PDIA4,
PDXK, PES1, PHRF1, PIP5K1A, PKM, PLCB3, PLEKHM2, PLXNA1, PLXNB2, PPP5C, PRPF19, PRPF8, PRRC2A, PSMD3, PTBP1, PTPN11, PTPN23, PVR, RAD23B, RAI1, RANGAP1, RPTOR, RRBP1, SCAF1, SCRIB,
SDF4, SEC16A, SEC61A1, SELENON, SENP3, SHB, SLC27A4, SLC39A14, SLC39A7, SLC4A2, SLC7A1, SMARCD1, SMG5, SMPD4, SPINDOC, SPTBN1, SRCAP, SREBF2, STRN4, SUPT6H, SURF4, TAF15, TAOK2, TBC1D9B, TJP2,
TM9SF3, TMEM184B, TMEM63B, TNPO2, TRAF7, TRIM28, TRIO, TRIP10, TRRAP, TTYH3, U2AF2, UBA1, UBE3C, UBR4, UPF1, USP5, VARS1, VAT1, VAV2, VCP, WDR5, YKT6, ZC3H7B, ZDHHC5, ZNF664
